Organism: Homo sapiens
Source: miEAA, miRPathDB GO Biological process mature

microRNAs (5):
- hsa-miR-100-5p
- hsa-miR-199a-5p
- hsa-miR-200c-3p
- hsa-miR-26b-5p
- hsa-miR-378a-3p

microRNA set: cellular response to osmotic stress
